Organism: Homo sapiens
Source: CellMarker 2.0
Tissue: Testis
Condition: normal

Marker genes (14):
- CD3D (CD3 delta subunit of T-cell receptor complex): experiment (PMID 30237271, 32504559)
- CD3E (CD3 epsilon subunit of T-cell receptor complex): experiment (PMID 30237271, 34471128)
- CD3G (CD3 gamma subunit of T-cell receptor complex): experiment (PMID 30237271)
- CD4 (CD4 molecule): experiment (PMID 30237271)
- CD52 (CD52 molecule): experiment (PMID 32504559)
- CD8A (CD8 subunit alpha): experiment (PMID 30237271)
- CD8B (CD8 subunit beta): experiment (PMID 30237271)
- FCAR (Fc alpha receptor): reported as CD89; experiment (PMID 32504559)
- GZMA (granzyme A): experiment (PMID 34471128)
- GZMK (granzyme K): experiment (PMID 34471128)
- ID2 (inhibitor of DNA binding 2): experiment (PMID 32504559)
- ITGB2 (integrin subunit beta 2): experiment (PMID 30237271)
- PRF1 (perforin 1): experiment (PMID 30237271)
- TRAC (T cell receptor alpha constant): experiment (PMID 32504559, 34471128)

Cell type: T cell, Testis
Cell Ontology: CL:0000084
Papers: T-cell inflamed tumor microenvironment predicts favorable prognosis in primary testicular lymphoma. Haematologica 2019 (PMID 30237271) | Single-Cell RNA Sequencing of Human, Macaque, and Mouse Testes Uncovers Conserved and Divergent Features of Mammalian Spermatogenesis. Developmental cell 2020 (PMID 32504559) | Aging, inflammation and DNA damage in the somatic testicular niche with idiopathic germ cell aplasia. Nature communications 2021 (PMID 34471128)
